# pale yolk sac

Organism: Mus musculus
Source: Mouse Genome Informatics, Mammalian Phenotype annotations of single-gene genotypes

bloodless yolk sac

Genes whose perturbation gives this phenotype (109):
- Egln1 (egl-9 family hypoxia-inducible factor 1): Egln1<tm1Fong>/Egln1<tm1Fong> PMID:16966370
- Alg10 (ALG10 alpha-1,2-glucosyltransferase): Alg10b<tm1.1(KOMP)Vlcg>/Alg10b<tm1.1(KOMP)Vlcg>
- Mycn (Mycn proto-oncogene, bHLH transcription factor): Mycn<tm1Nagy>/Mycn<tm2.1Nagy> PMID:9635194
- Tbx4 (T-box 4): Tbx4<tm4b(EUCOMM)Wtsi>/Tbx4<tm4b(EUCOMM)Wtsi>
- Ift52 (intraflagellar transport 52): Ift52<em1(IMPC)Bay>/Ift52<em1(IMPC)Bay>
- Mecr (mitochondrial trans-2-enoyl-CoA reductase): Mecr<tm1.1(fabI)Akast>/Mecr<tm1.1(fabI)Akast> PMID:28369354
- Adar (adenosine deaminase, RNA-specific): Adar<tm1.1Knk>/Adar<tm1.1Knk> PMID:14613934; Adar<tm1b(EUCOMM)Wtsi>/Adar<tm1b(EUCOMM)Wtsi>
- Dlc1 (deleted in liver cancer 1): Dlc1<Gt(XE082)Byg>/Dlc1<Gt(XE082)Byg> PMID:20199662
- Mapk14 (mitogen-activated protein kinase 14): Mapk14<tm1Mka>/Mapk14<tm1Mka> PMID:10943842; Mapk14<tm1Nbr>/Mapk14<tm1Nbr> PMID:10949032
- Wasf2 (WASP family, member 2): Wasf2<tm1Tta>/Wasf2<tm1Tta> PMID:12879075
- Ubp1 (upstream binding protein 1): Ubp1<tm1b(KOMP)Mbp>/Ubp1<tm1b(KOMP)Mbp>
- Lipt2 (lipoyl(octanoyl) transferase 2 (putative)): Lipt2<em1(IMPC)Bay>/Lipt2<em1(IMPC)Bay>
- F3 (coagulation factor III, tissue factor): F3<tm1Dco>/F3<tm1Dco> PMID:8779717; F3<tm1Jld>/F3<tm1Jld> PMID:8692802; F3<tm1Gjb>/F3<tm1Gjb> PMID:8781413
- Mthfd2 (methylenetetrahydrofolate dehydrogenase (NAD+ dependent), methenyltetrahydrofolate cyclohydrolase): Mthfd2<tm1b(EUCOMM)Wtsi>/Mthfd2<tm1b(EUCOMM)Wtsi>
- Rb1 (RB transcriptional corepressor 1): Rb1<tm1Mlh>/Rb1<tm1Mlh> PMID:1406937; Rb1<tm2Mlh>/Rb1<tm2Mlh> PMID:1406937
- Tgfbr2 (transforming growth factor, beta receptor II): Tgfbr2<tm1Mmt>/Tgfbr2<tm1Mmt> PMID:8873772
- Apela (apelin receptor early endogenous ligand): Apela<tm1.2Brre>/Apela<tm1.2Brre> PMID:28663440
- Atp7a (ATPase, copper transporting, alpha polypeptide): Atp7a<Mo-dp2>/Y
- Rnh1 (ribonuclease/angiogenin inhibitor 1): Rnh1<tm1Rall>/Rnh1<tm1Rall> PMID:29408805
- Psph (phosphoserine phosphatase): Psph<tm1.1(KOMP)Vlcg>/Psph<tm1.1(KOMP)Vlcg>
- Sufu (SUFU negative regulator of hedgehog signaling): Sufu<tm1b(KOMP)Wtsi>/Sufu<tm1b(KOMP)Wtsi>
- Samd1 (sterile alpha motif domain containing 1): Samd1<tm1Pfi>/Samd1<tm1Pfi> PMID:36810619
- Dnmt1 (DNA methyltransferase 1): Dnmt1<tm1Jae>/Dnmt1<tm1Jae> PMID:1606615
- Fzd5 (frizzled class receptor 5): Fzd5<tm1Mmt>/Fzd5<tm1Mmt> PMID:11092808
- Myh9 (myosin, heavy polypeptide 9, non-muscle): Myh9<tm2(GFP/MYH10)Rsad>/Myh9<tm2(GFP/MYH10)Rsad> PMID:20679233; Myh9<tm3(GFP/MYH9/MYH10)Rsad>/Myh9<tm3(GFP/MYH9/MYH10)Rsad> PMID:20679233; Myh9<tm4(GFP/MYH10/MYH9)Rsad>/Myh9<tm4(GFP/MYH10/MYH9)Rsad> PMID:20679233
- Crebbp (CREB binding protein): Crebbp<Gt(U-San)112Imeg>/Crebbp<Gt(U-San)112Imeg> PMID:10216070; Crebbp<tm1Sis>/Crebbp<tm1Sis> PMID:10906457
- Tmem100 (transmembrane protein 100): Tmem100<tm1e.1(KOMP)Wtsi>/Tmem100<tm1e.1(KOMP)Wtsi>
- Piezo1 (piezo-type mechanosensitive ion channel component 1): Piezo1<tm1b(KOMP)Wtsi>/Piezo1<tm1b(KOMP)Wtsi>
- Aph1a (aph1 homolog A, gamma secretase subunit): Aph1a<tm1b(KOMP)Mbp>/Aph1a<tm1b(KOMP)Mbp>
- Kdm6a (lysine (K)-specific demethylase 6A): Kdm6a<Gt(RRA094)Byg>/Kdm6a<Gt(RRA094)Byg> PMID:23028370; Kdm6a<tm1b(EUCOMM)Wtsi>/Kdm6a<tm1b(EUCOMM)Wtsi> PMID:23028370
- Cbfb (core binding factor beta): Cbfb<tm1Tok>/Cbfb<tm1Tok> PMID:8901586
- Zmiz1 (zinc finger, MIZ-type containing 1): Zmiz1<tm1Zsu>/Zmiz1<tm1Zsu> PMID:17967885
- Rapgef2 (Rap guanine nucleotide exchange factor (GEF) 2): Rapgef2<tm1.1Tkat>/Rapgef2<tm1.1Tkat> PMID:17826737
- Ptprb (protein tyrosine phosphatase receptor type B): Ptprb<tm1Dgen>/Ptprb<tm1Dgen> PMID:16514057; Ptprb<tm1Gdy>/Ptprb<tm1Gdy> PMID:17360632
- Etv2 (ets variant 2): Etv2<tm1Dlim>/Etv2<tm1Dlim> PMID:18462699
- Asb2 (ankyrin repeat and SOCS box-containing 2): Asb2<tm2b(KOMP)Wtsi>/Asb2<tm2b(KOMP)Wtsi>
- Fbxw7 (F-box and WD-40 domain protein 7): Fbxw7<tm1Sje>/Fbxw7<tm1Sje> PMID:14766969
- Lemd3 (LEM domain containing 3): Lemd3<Gt(XST167)Byg>/Lemd3<Gt(XST167)Byg> PMID:16943282
- Tal1 (T cell acute lymphocytic leukemia 1): Tal1<tm1Wehi>/Tal1<tm1Wehi> PMID:7624372; Tal1<tm1Por>/Tal1<tm1Por> PMID:18550854
- Epor (erythropoietin receptor): Epor<tm1Lizon>/Epor<tm1Lizon> PMID:8799165
- Med16 (mediator complex subunit 16): Med16<tm1b(KOMP)Wtsi>/Med16<tm1b(KOMP)Wtsi>
- Ly6e (lymphocyte antigen 6 family member E): Ly6e<em1(IMPC)Bay>/Ly6e<em1(IMPC)Bay>
- Arap3 (ArfGAP with RhoGAP domain, ankyrin repeat and PH domain 3): Arap3<tm1.2Sve>/Arap3<tm1.2Sve> PMID:20978237
- Mecom (MDS1 and EVI1 complex locus): Mecom<tm1Mmor>/Mecom<tm1Mmor> PMID:9256345; Mecom<tm1.1Miku>/Mecom<tm1.1Miku> PMID:18682242
- Sos1 (SOS Ras/Rac guanine nucleotide exchange factor 1): Sos1<tm1Dlb>/Sos1<tm1Dlb> PMID:9030684
- Gata2 (GATA binding protein 2): Gata2<tm1Sho>/Gata2<tm1Sho> PMID:8078582
- Slc25a19 (solute carrier family 25 (mitochondrial thiamine pyrophosphate carrier), member 19): Slc25a19<tm1Mjl>/Slc25a19<tm1Mjl> PMID:17035501
- Notch1 (notch 1): Notch1<tm1Grid>/Notch1<tm1Grid> PMID:10837027
- Mapk7 (mitogen-activated protein kinase 7): Mapk7<tm1Kda>/Mapk7<tm1Kda> PMID:12093914; Mapk7<tm1Wnt>/Mapk7<tm1Wnt> PMID:12221099
- Tead1 (TEA domain family member 1): Tead1<Gt(ROSA5)Sor>/Tead1<Gt(ROSA5)Sor> PMID:7958896
- Pak4 (p21 (RAC1) activated kinase 4): Pak4<tm1Amin>/Pak4<tm1Amin> PMID:19464366
- Mrtfb (myocardin related transcription factor B): Mrtfb<Gt(RRJ478)Byg>/Mrtfb<Gt(RRJ478)Byg> PMID:17183527
- Bcl9l (B cell CLL/lymphoma 9-like): Bcl9l<tm1Taki>/Bcl9l<tm1Taki> PMID:22109522
- Fli1 (Fli1 proto-oncogene, ETS transcription factor): Fli1<tm1Dkw>/Fli1<tm1Dkw> PMID:10891501
- Plpp3 (phospholipid phosphatase 3): Plpp3<tm1Stw>/Plpp3<tm1Stw> PMID:12925589
- Rspo3 (R-spondin 3): Rspo3<tm1.2Jcob>/Rspo3<tm1.2Jcob> PMID:22610508; Rspo3<tm1.1Arte>/Rspo3<tm1.1Arte> PMID:18842812
- Med1 (mediator complex subunit 1): Med1<tm3b(EUCOMM)Wtsi>/Med1<tm3b(EUCOMM)Wtsi>
- Tbx3 (T-box 3): Tbx3<tm1Pa>/Tbx3<tm1Pa> PMID:12668638
- Chchd1 (coiled-coil-helix-coiled-coil-helix domain containing 1): Chchd1<tm1.1(KOMP)Vlcg>/Chchd1<tm1.1(KOMP)Vlcg>
- Myocd (myocardin): Myocd<tm1Eno>/Myocd<tm1Eno> PMID:12867591
- Bcas3 (BCAS3 microtubule associated cell migration factor): Bcas3<tm1.1Msin>/Bcas3<tm1.1Msin> PMID:29618843
- Pik3ca (phosphatidylinositol-4,5-bisphosphate 3-kinase catalytic subunit alpha): Pik3ca<tm1Nbm>/Pik3ca<tm1Nbm> PMID:15687236
- Ccm2 (cerebral cavernous malformation 2): Ccm2<tm1.1Etl>/Ccm2<tm1.1Etl> PMID:19259391
- Flt4 (FMS-like tyrosine kinase 4): Flt4<tm1Ali>/Flt4<tm1Ali> PMID:9794766
- Smad5 (SMAD family member 5): Smad5<tm1Cxd>/Smad5<tm1Cxd> PMID:10079220; Smad5<tm1Zuk>/Smad5<tm1Zuk> PMID:10079226; Smad5<tm1.1Huy>/Smad5<tm1.1Huy> PMID:14502571
- Gata1 (GATA binding protein 1): Gata1<tm1Mym>/Y PMID:9139715; Gata1<tm5(GATA3)Sho>/Y PMID:9576834; Gata1<tm5(GATA3)Sho>/Gata1<+> PMID:9576834
- Klf2 (Kruppel-like transcription factor 2 (lung)): Klf2<tm1Ling>/Klf2<tm1Ling> PMID:9859212
- Nsdhl (NAD(P) dependent steroid dehydrogenase-like): Nsdhl<Bpa-1H>/Y PMID:15639195; Nsdhl<Bpa-8H>/Y PMID:15639195; Nsdhl<Str-1H>/Y PMID:15639195
- Ubr4 (ubiquitin protein ligase E3 component n-recognin 4): Ubr4<tm1.1Ytkw>/Ubr4<tm1.1Ytkw> PMID:23431188
- Arid3a (AT-rich interaction domain 3A): Arid3a<tm1Pwt>/Arid3a<tm1Pwt> PMID:21199920
- Lemd2 (LEM domain containing 2): Lemd2<Gt(DD0639)Wtsi>/Lemd2<Gt(DD0639)Wtsi> PMID:25790465
- Ankrd17 (ankyrin repeat domain 17): Ankrd17<tm1.1Yty>/Ankrd17<tm1.1Yty> PMID:19619540
- F2 (coagulation factor II): F2<tm1Sjd>/F2<tm1Sjd> PMID:9636195
- Wnk1 (WNK lysine deficient protein kinase 1): Wnk1<Gt(OST38262)Lex>/Wnk1<Gt(OST38262)Lex> PMID:19644017
- Uqcc3 (ubiquinol-cytochrome c reductase complex assembly factor 3): Uqcc3<em1(IMPC)Bay>/Uqcc3<em1(IMPC)Bay>
- Cdh1 (cadherin 1): Cdh1<tm1.1Mpst>/Cdh1<tm1.1Mpst> PMID:20652949
- Ubr5 (ubiquitin protein ligase E3 component n-recognin 5): Ubr5<tm1Ckww>/Ubr5<tm1Ckww> PMID:15282321
- Romo1 (reactive oxygen species modulator 1): Romo1<em1(IMPC)Kmpc>/Romo1<em1(IMPC)Kmpc>
- Jag1 (jagged 1): Jag1<tm1Grid>/Jag1<tm1Grid> PMID:10196361; Jag1<Ndr>/Jag1<Ndr> PMID:20720151
- Hand1 (heart and neural crest derivatives expressed 1): Hand1<tm1Jcc>/Hand1<tm2.1Jcc> PMID:23911935; Hand1<tm2.1Jcc>/Hand1<tm2.1Jcc> PMID:23911935
- Isyna1 (myo-inositol 1-phosphate synthase A1): Isyna1<em1(IMPC)Bay>/Isyna1<em1(IMPC)Bay>
- Nr6a1 (nuclear receptor subfamily 6, group A, member 1): Nr6a1<tm1b(EUCOMM)Wtsi>/Nr6a1<tm1b(EUCOMM)Wtsi>
- Scrib (scribbled planar cell polarity): Scrib<tm1b(NCOM)Mfgc>/Scrib<tm1b(NCOM)Mfgc>
- Myo18a (myosin XVIIIA): Myo18a<tm1b(KOMP)Wtsi>/Myo18a<tm1b(KOMP)Wtsi>
- Myc (Myc proto-oncogene, bHLH transcription factor): Myc<tm1Atp>/Myc<tm1Atp> PMID:11742404
- Itgb8 (integrin beta 8): Itgb8<tm1Lfr>/Itgb8<tm1Lfr> PMID:12050137
- Gna13 (guanine nucleotide binding protein, alpha 13): Gna13<tm1Soff>/Gna13<tm1Soff> PMID:8999798
- Sass6 (SAS-6 centriolar assembly protein): Sass6<em1(IMPC)Bay>/Sass6<em1(IMPC)Bay>
- Glmn (glomulin, FKBP associated protein): Glmn<em1(IMPC)Bay>/Glmn<em1(IMPC)Bay>
- Pigq (phosphatidylinositol glycan anchor biosynthesis, class Q): Pigq<tm2b(EUCOMM)Wtsi>/Pigq<tm2b(EUCOMM)Wtsi>
- Zfpm1 (zinc finger protein, multitype 1): Zfpm1<tm1Sho>/Zfpm1<tm1Sho> PMID:9553047; Zfpm1<tm2Sho>/Zfpm1<tm2Sho> PMID:9553047; Zfpm1<tm1.1Esv>/Zfpm1<tm1.1Esv> PMID:20010697
- Hsd17b7 (hydroxysteroid (17-beta) dehydrogenase 7): Hsd17b7<tm1Gibo>/Hsd17b7<tm1Gibo> PMID:18669642
- Hacd2 (3-hydroxyacyl-CoA dehydratase 2): Hacd2<tm1b(EUCOMM)Hmgu>/Hacd2<tm1b(EUCOMM)Hmgu> PMID:36693621
- Map2k1 (mitogen-activated protein kinase kinase 1): Map2k1<Gt(ROSABetageo)J2Chrn>/Map2k1<Gt(ROSABetageo)J2Chrn> PMID:10209122
- Shc1 (src homology 2 domain-containing transforming protein C1): Shc1<tm1Paw>/Shc1<tm1Paw> PMID:10809671
- Arid1a (AT-rich interaction domain 1A): Arid1a<m1Mag>/Arid1a<m1Mag> PMID:23129809
- Paxip1 (PAX interacting (with transcription-activation domain) protein 1): Paxip1<L5Jcs4>/Paxip1<L5Jcs4> PMID:18710940
- Gtf2ird1 (general transcription factor II I repeat domain-containing 1): Gtf2ird1<Gt(XE465)Byg>/Gtf2ird1<Gt(XE465)Byg> PMID:19109438
- Erf (Ets2 repressor factor): Erf<tm1Gmav>/Erf<tm1Gmav> PMID:17502352
- Rad9a (RAD9 checkpoint clamp component A): Rad9a<tm1.1(KOMP)Wtsi>/Rad9a<tm1.1(KOMP)Wtsi>
- Gxylt1 (glucoside xylosyltransferase 1): Gxylt1<em1(IMPC)Bay>/Gxylt1<em1(IMPC)Bay>
- Nkx2-5 (NK2 homeobox 5): Nkx2-5<tm1Siz>/Nkx2-5<tm1Siz> PMID:10021345
- Mttp (microsomal triglyceride transfer protein): Mttp<tm1Sgy>/Mttp<tm1Sgy> PMID:9671739
- Zfat (zinc finger and AT hook domain containing): Zfat<tm1Sawa>/Zfat<tm1Sawa> PMID:20660741
- St14 (suppression of tumorigenicity 14 (colon carcinoma)): St14<tm1.1(KOMP)Vlcg>/St14<tm1.1(KOMP)Vlcg>
- Lmo2 (LIM domain only 2): Lmo2<tm1Thr>/Lmo2<tm1Thr> PMID:8033210
- Casp8 (caspase 8): Casp8<tm1Syon>/Casp8<tm1Syon> PMID:12404118
- Elavl1 (ELAV like RNA binding protein 1): Elavl1<tm1.2Dkon>/Elavl1<tm1.2Dkon> PMID:19307312
- Tgfb1 (transforming growth factor, beta 1): Tgfb1<tm1N>/Tgfb1<tm1N> PMID:7600998; Tgfb1<tm1Jmu>/Tgfb1<tm1Jmu> PMID:17353357

Identifier: MP:0001722
Parent terms: is a abnormal visceral yolk sac morphology
